GO term: telomere capping
Species: Candida albicans SC5314
Database: Gene Ontology annotations
Description: A process in which telomeres are protected from degradation and fusion, thereby ensuring chromosome stability by protecting the ends from both degradation and from being recognized as damaged DNA. May be mediated by specific single- or double-stranded telomeric DNA binding proteins.
Identifier: GO:0016233
Synonyms: telomere end protection
Parent terms: is a telomere maintenance
Aspect: biological process
Evidence codes: IEA electronic annotation; IGI genetic interaction; IMP mutant phenotype

Genes annotated directly (5):
- RAP1 (DNA-binding transcription factor): acts upstream of or within, IGI with CGD:CAL0003343, CGD:CAL0000369 PMID:20008550
- TERT (Tertp): acts upstream of or within, IMP PMID:12477797
- EST1 (Est1p): acts upstream of or within, IMP PMID:12477797
- TEN1 (Ten1p): acts upstream of or within, IGI with CGD:CAL0001791, CGD:CAL0000369 PMID:20008938; IMP PMID:20008938; IEA
- STN1 (Stn1p): acts upstream of or within, IGI with CGD:CAL0003343, CGD:CAL0001791 PMID:20008938; IMP PMID:20008938
